Phenotype: Abnormal brainstem white matter morphology
Species: Homo sapiens
Database: Human Phenotype Ontology gene annotations
Description: An anomaly of the white matter of brainstem.
Identifier: HP:0012501
Synonyms: Abnormality of the brainstem white matter
Parent terms: is a Abnormal brainstem morphology
Child terms with annotated genes: Abnormal cerebellar peduncle morphology (17)

Genes with this phenotype in their diseases (1):
- ABCD1 (ATP binding cassette subfamily D member 1): X-linked cerebral adrenoleukodystrophy (ORPHA:139396, frequent)

Further genes annotated to more specific terms (17):
- NPHP1 (nephrocystin 1)
- CYP27A1 (cytochrome P450 family 27 subfamily A member 1)
- CSPP1 (centrosome and spindle pole associated protein 1)
- TMEM216 (transmembrane protein 216)
- INPP5E (inositol polyphosphate-5-phosphatase E)
- TMEM67 (transmembrane protein 67)
- ARL3 (ARF like GTPase 3)
- CEP290 (centrosomal protein 290)
- LMNB1 (lamin B1)
- LAMA1 (laminin subunit alpha 1)
- CLCN3 (Cl-/H+ antiporter 3)
- AHI1 (Abelson helper integration site 1)
- CDK4 (cyclin dependent kinase 4)
- FLI1 (Fli-1 proto-oncogene, ETS transcription factor)
- CST3 (cystatin C)
- SACS (sacsin molecular chaperone)
- KIAA0586 (KIAA0586)
